Compound: NU6027
Species: Homo sapiens
Database: Probes & Drugs

Targets (14):
- KMT2A (lysine methyltransferase 2A): biochemical pActivity 4.4
- DYRK1A (dual specificity tyrosine phosphorylation regulated kinase 1A): biochemical pActivity 4.97
- AMPC: biochemical pActivity 5.6
- ATR (ATR checkpoint kinase): cellular pActivity 5.17
- CCNA2 (cyclin A2): biochemical pActivity 5.66
- CDK1 (cyclin dependent kinase 1): biochemical pActivity 5.57
- CCNB2 (cyclin B2): cellular pActivity 5.6
- CDK2 (cyclin dependent kinase 2): biochemical pActivity 5.66
- CCNB3 (cyclin B3): cellular pActivity 5.6
- CCNA1 (cyclin A1): biochemical pActivity 5.66
- MEN1 (menin 1): biochemical pActivity 4.4
- RORC (RAR related orphan receptor C): biochemical pActivity 5.0
- CCNB1 (cyclin B1): biochemical pActivity 5.54; cellular pActivity 5.54
- MTOR (mechanistic target of rapamycin kinase): cellular pActivity 4.7
